Gene list: hsa-miR-631
Species: Homo sapiens
Database: Harmonizome dataset TargetScan Predicted Nonconserved microRNA Targets
Description: microRNA 631. microRNAs (miRNAs) are short (20-24 nt) non-coding RNAs that are involved in post-transcriptional regulation of gene expression in multicellular organisms by affecting both the stability and translation of mRNAs. miRNAs are transcribed by RNA polymerase II as part of capped and polyadenylated primary transcripts (pri-miRNAs) that can be either protein-coding or non-coding. The primary transcript is cleaved by the Drosha ribonuclease III enzyme to produce an approximately 70-nt stem-loop precursor miRNA (pre-miRNA), which is further cleaved by the cytoplasmic Dicer ribonuclease to generate the mature miRNA and antisense miRNA star (miRNA*) products. The mature miRNA is incorporated into a RNA-induced silencing complex (RISC), which recognizes target mRNAs through imperfect base pairing with the miRNA and most commonly results in translational inhibition or destabilization of the target mRNA. The RefSeq represents the predicted microRNA stem-loop. [provided by RefSeq, Sep 2009] (NCBI Entrez Gene Database, 693216)
Link: http://www.targetscan.org/cgi-bin/targetscan/vert_70/targetscan.cgi?mirg=hsa-miR-631
Set type: microRNA
Association: target gene-microRNA associations predicted using nonconserved miRNA seed sequences
Measurement: association by computational motif search

Genes (360):
C1QTNF7, IFNA1, RFFL, PPTC7, LAMTOR5, SNX7, STAM, LRIG2, TMEM232, KIF23, C1orf94, KBTBD2, AKR1B1, IL11, COX14, TOR3A, C1QTNF5, MAN2A2, DLAT, MZT2A, GMCL1, IFNA13, IMPA1, TMEM165, CHRNB2,
RBSN, CFH, ATP4B, SCG2, SGPP1, PHLDA1, MZT2B, PARP9, ANXA8L1, PSMD6, CREBL2, GPR156, KCNA1, ZNF461, INHBA, CFAP161, KCNS1, SH3RF3, SACK1C, RAB4A, ANXA8, TBX3, MPHOSPH6, MTMR14, RBP5,
SNX19, STMN4, FIBCD1, HTR3C, STX6, ZNF449, EREG, RCCD1, SP100, CCR2, CCDC124, NWD2, STK25, ZCCHC4, TRIM32, HLA-DQB1, TOR2A, ATP5MC3, MUC5B, TPRA1, OAS2, RECQL5, DRAXIN, APLN, ING4,
MZT1, ACSBG1, GJB3, PTGER3, MFRP, SCLY, ZNF689, ELP1, SMIM17, IDH3A, LYPD6B, ALPI, SACK1A, FNIP2, MRPS26, PIGT, SLC6A2, SLC67A2, SLC39A7, TGFB3, CMBL, MIER1, UCK2, STOM, SLC16A6,
AK9, CCDC33, TCEAL6, MANEAL, CTPS2, CLEC16A, SPR, CIMAP1D, MYO1F, RAB8A, ST6GALNAC2, ARL5A, LCN8, NMT2, SLC52A3, HOXC9, POU6F1, SLAMF7, SSNA1, SLC25A38, FAIM2, CLRN1, RNF215, SIRPB1, P3H1,
SEPTIN5, JMJD7, CELF4, ERG, LIMD2, FAM13A, PNPLA5, UBE2I, MAP7D3, RNF114, MEF2C, CEP41, KATNAL1, STMN1, PIRT, AP5Z1, ARHGEF40, DUOX2, KCNJ9, TBC1D9B, CMTM4, TVP23A, RAB26, LAD1, HEPACAM,
PIP4K2B, ACP1, MAP3K14, CDS2, LIPA, MCFD2, STX1B, TCEAL8, ZPLD1, FBXO27, BMP7, LY6E, JADE3, ADGRD1, EPHA8, SEC14L5, YWHAB, F2RL2, RNF223, EPDR1, TPK1, SLC35F2, CABIN1, LRRC27, WNT4,
FATE1, PPAN-P2RY11, DAP, RPS6KL1, RSPO4, ZNF74, HEPN1, P2RY11, SNX33, FAM234A, SNX29, NTSR1, PAQR5, TBC1D12, SYNJ2, MYO3B, ERN1, NUP58, C22orf39, MLST8, S100A7A, WBP1L, MYO1H, OLFML2A, LATS2,
ANKEF1, KIF1C, CUX1, TMEM201, QTRT2, RAX2, KLHL6, NUTM2G, ZNRF3, ELMO1, PRELID3B, GYPE, SERPINB8, SLC2A10, MKNK2, ANTXR2, ALKBH7, PRRT2, ELOA, CTC1, DEPP1, GOSR2, ITGA9, ASB10, ZFP36L1,
PSMB2, LCLAT1, EGFR, DFFA, ACSF3, RNF19A, ARHGAP45, ZC3H11A, ZC3H6, MTRNR2L4, CBLN4, VRTN, SLC25A36, DNAJC16, INAVA, PAK6, RCOR1, PSMD5, VSIG10, POLR1A, FZD5, CASP9, NEK4, FOXI1, MRPL22,
TTYH2, OXNAD1, KLRG2, TYMSOS, ADAM11, SRP68, ZNF668, ZNF658, ARHGAP35, GALP, KDM8, RET, GLUL, MTRNR2L10, CAPN6, MAPK14, PKD1L1-AS1, TGIF2, YPEL5, CYP7A1, FLYWCH1, PSMB9, DYRK1A, RARG, UNC93B1,
RUNX1, CLASP2, CANT1, PEBP1, MTRNR2L3, SREK1IP1, FBRS, GPR132, PI4K2A, TMEM183A, UBE2N, SEC14L2, C2CD2, DDX23, PDX1, TOGARAM1, RBBP4, VPS4A, ZDHHC11, SHC4, KANK4, BCL9, ABHD8, CNR2, C8orf44,
SLC71A1, PTPRE, MTG2, IREB2, EIPR1, ATPAF1, CNKSR1, DNAAF11, TRIB3, MGAM, MYH7B, MUC20, UBE2QL1, DPH3, F3, JAM3, WDR91, ICE2, SNX6, NCAM1, VASH1, FAM86B1, ASF1B, VWA1, SRSF8,
FAM86C1P, RUNX3, IRAK1, COL17A1, GJB4, AKAP7, PABPC1, PIK3IP1, TRIM35, RPRD1A, SRF, MPZ, MAP3K8, TPP1, ZBTB6, ZNF662, SLC16A13, KANSL3, ZBED4, EEF2KMT, RPS6KA6, ISX, BBX, PRELID1, WBP2,
FRMPD4, EI24, SGMS2, PTPN7, LY6D, MED13, NOL12, NOS3, OASL, VMA21
